# Tdrkh

Organism: Mus musculus
Source: miEAA, NPInter mature

microRNAs (10):
mmu-miR-15b-3p, mmu-miR-17-3p, mmu-miR-1954, mmu-miR-1983, mmu-miR-20b-3p, mmu-miR-294-3p, mmu-miR-365-3p, mmu-miR-412-3p, mmu-miR-694, mmu-miR-703
